Organism: Homo sapiens
Source: Probes & Drugs

Targets (11):
- LMNA (lamin A/C): biochemical pActivity 4.6
- ADRA1D (adrenoceptor alpha 1D): agonist
- ADRA2C (adrenoceptor alpha 2C): biochemical pActivity 5.88; cellular pActivity 5.91
- NISCH (nischarin): agonist; biochemical pActivity 7.55
- AMPC: biochemical pActivity 5.25
- RORC (RAR related orphan receptor C): biochemical pActivity 4.45
- ADRA1A (adrenoceptor alpha 1A): biochemical pActivity 5.56; cellular pActivity 8.01
- ADRA2A (adrenoceptor alpha 2A): agonist; biochemical pActivity 6.8; cellular pActivity 7.07
- HRH2 (histamine receptor H2): cellular pActivity 6.03
- ADRA1B (adrenoceptor alpha 1B): agonist
- ADRA2B (adrenoceptor alpha 2B): agonist; biochemical pActivity 6.65

Compound: TIZANIDINE
